GO term: fructose metabolic process
Species: Mus musculus
Database: Gene Ontology annotations
Description: The chemical reactions and pathways involving fructose, the ketohexose arabino-2-hexulose. Fructose exists in a open chain form or as a ring compound. D-fructose is the sweetest of the sugars and is found free in a large number of fruits and honey.
Identifier: GO:0006000
Synonyms: fructose metabolism
Parent terms: is a hexose metabolic process
Child terms with annotated genes: fructose catabolic process (6); fructose biosynthetic process (3)
Aspect: biological process
Evidence codes: IBA biological aspect of ancestor; IEA electronic annotation; IMP mutant phenotype; ISO sequence orthology

Genes annotated directly (3):
- Aldoa (aldolase A, fructose-bisphosphate): involved in, ISO
- Aldob (aldolase B, fructose-bisphosphate): involved in, IEA; ISO
- Khk (ketohexokinase): acts upstream of or within, IMP PMID:22371574 | involved in, IEA; IBA; ISO

Further genes annotated to more specific terms (7):
- Akr1b1 (aldo-keto reductase family 1 member B)
- Aldh1a1 (aldehyde dehydrogenase family 1, subfamily A1)
- Aldh1a7 (aldehyde dehydrogenase family 1, subfamily A7)
- Glyctk (glycerate kinase)
- Gnpda1 (glucosamine-6-phosphate deaminase 1)
- Sord (sorbitol dehydrogenase)
- Tkfc (triokinase, FMN cyclase)
